autosomal dominant isolated macrothrombocytopenia 1
Homo sapiens, Alliance of Genome Resources disease annotations

A thrombocytopenia that is characterized by macrothrombocytopenia with normal platelet aggregation and has material basis in autosomal dominant inheritance of mutation in the tubulin beta-1 (TUBB1) gene on chromosome 20q13.3.

Identifier: DOID:0090102
Synonyms: autosomal dominant macrothrombocytopenia TUBB1-related; MACTHC1; TUBB1-RELATED CONDITION
Parent terms: is a autosomal dominant disease; is a Isolated Macrothrombocytopenia
Evidence codes: IAGP association of genotype and phenotype; IEA electronic annotation

Associated genes (10):
- TUBB2A (tubulin beta 2A class IIa): implicated via orthology, IEA based on TUB2 (Sce)
- TUBB4B (tubulin beta 4B class IVb): implicated via orthology, IEA based on TUB2 (Sce)
- TUBB8B (tubulin beta 8B): implicated via orthology, IEA based on TUB2 (Sce)
- TUBB4A (tubulin beta 4A class IVa): implicated via orthology, IEA based on TUB2 (Sce)
- TUBB6 (tubulin beta 6 class V): implicated via orthology, IEA based on TUB2 (Sce)
- TUBB2B (tubulin beta 2B class IIb): implicated via orthology, IEA based on TUB2 (Sce)
- TUBB3 (tubulin beta 3 class III): implicated via orthology, IEA based on TUB2 (Sce)
- TUBB8 (tubulin beta 8 class VIII): implicated via orthology, IEA based on TUB2 (Sce)
- TUBB (tubulin beta class I): implicated via orthology, IEA based on TUB2 (Sce)
- TUBB1 (tubulin beta 1 class VI): implicated, IAGP | implicated via orthology, IEA based on TUB2 (Sce)
